Relations of Homo sapiens RASIP1 in curated interaction databases, through Pathway Commons

RASIP1 interacts with ARFGAP1 (IntAct/BioGRID) [PMID 21988832]; BAG3 (IntAct/BioGRID) [PMID 26496610]; BUB3 (IntAct/BioGRID) [PMID 26496610]; CD274 (BioGRID) [PMID 36376293]; CDC42 (IntAct/BioGRID) [PMID 26496610]; CFL1 (IntAct/BioGRID) [PMID 30021884]; FGFR1OP2 (IntAct/BioGRID) [PMID 26496610]; GPRC6A (BioGRID) [PMID 26496610]; HNRNPD (IntAct/BioGRID) [PMID 26496610]; HRAS (BioGRID/HPRD) [PMID 15031288]; LDB2 (IntAct/DIP/BioGRID) [PMID 18330356]; MRAS (HPRD) [PMID 15031288]; PPP1R18 (IntAct/BioGRID) [PMID 26186194, 28514442, 33961781]; RACGAP1 (IntAct/BioGRID) [PMID 26496610]; RAP1A (HPRD) [PMID 15031288]; RAP2A (HPRD) [PMID 15031288]; RNF41 (IntAct/BioGRID) [PMID 26496610]; RRAS (HPRD) [PMID 15031288]; RRAS2 (HPRD) [PMID 15031288]; SIKE1 (IntAct/BioGRID) [PMID 26496610]; ZWINT (IntAct/BioGRID) [PMID 26496610].